Organism: Mus musculus
Source: miEAA, GO Annotations indirect mature

microRNAs (6):
mmu-miR-362-5p mmu-miR-741-3p mmu-miR-17-5p mmu-miR-149-5p mmu-miR-9-5p mmu-miR-758-3p

microRNA set: oxidoreductase activity, acting on the CH-CH group of donors, NAD or NADP as acceptor (GO:0016628)
